GO term: iron-sulfur cluster chaperone activity
Species: Candida dubliniensis CD36
Database: Gene Ontology annotations
Description: Binding to an iron-sulfur cluster and delivering it to an acceptor molecule.
Identifier: GO:0140132
Synonyms: iron-sulfur cluster carrier activity
Parent terms: is a metallochaperone activity
Aspect: molecular function
Evidence codes: IEA electronic annotation

Genes annotated directly (1):
- ISU1 (iron-binding protein): enables, IEA
